18397756-TableS3d
Homo sapiens, Enrichr library GeneSigDB

Study: PMID:18397756
Set type: gene signatures transcribed from tables of published papers
Resource: https://pubmed.ncbi.nlm.nih.gov/22110038/

Genes (16):
- 4930402H24RIK
- BCL11B (BCL11 transcription factor B)
- CCL5 (C-C motif chemokine ligand 5)
- CCN3 (cellular communication network factor 3)
- CCR2 (C-C motif chemokine receptor 2)
- LGALS1 (galectin 1)
- MGST1 (microsomal glutathione S-transferase 1)
- MPO (myeloperoxidase)
- MS4A6C
- NEO1 (neogenin 1)
- NR1I3 (nuclear receptor subfamily 1 group I member 3)
- NTF4 (neurotrophin 4)
- PRTN3 (proteinase 3)
- SOCS2 (suppressor of cytokine signaling 2)
- SYTL2 (synaptotagmin like 2)
- TCF7 (transcription factor 7)
